Relations of Homo sapiens BBS4 in curated interaction databases, through Pathway Commons

BBS4 interacts with ACTB (IntAct/BioGRID) [PMID 18000879]; ACY1 (IntAct) [PMID 18000879]; ALDOB (IntAct/BioGRID) [PMID 18000879]; AMHR2 (BioGRID) [PMID 33961781]; ARL6 (IntAct) [PMID 22139371]; BBIP1 (IntAct) [PMID 19081074, 22500027, 29039417]; BBS1 (IntAct/DIP/BioGRID) [PMID 17574030, 19081074, 20080638, 22500027, 27173435, 28514442 and 1 more]; BBS10 (DIP) [PMID 20080638]; BBS12 (IntAct/DIP) [PMID 20080638]; BBS2 (IntAct/DIP/BioGRID) [PMID 17574030, 19081074, 20080638, 22139371, 22500027, 25552655 and 1 more]; BBS5 (IntAct/DIP/BioGRID) [PMID 17574030, 19081074, 20080638, 22500027, 25552655, 27173435 and 2 more]; BBS7 (IntAct/DIP/BioGRID) [PMID 17574030, 19081074, 20080638, 22500027, 27173435, 28514442 and 1 more]; BBS9 (IntAct/DIP/BioGRID) [PMID 17574030, 19081074, 20080638, 22139371, 22500027, 27173435 and 1 more]; BHMT (IntAct/BioGRID) [PMID 18000879]; C2CD3 (IntAct) [PMID 24997988]; C2CD6 (IntAct/BioGRID) [PMID 32296183]; CALCA (IntAct/BioGRID) [PMID 18000879]; CCDC172 (IntAct/BioGRID) [PMID 28514442, 33961781]; CCDC28B (IntAct/DIP) [PMID 16327777]; CCT2 (DIP) [PMID 20080638]; CCT3 (DIP) [PMID 20080638]; CCT4 (DIP) [PMID 20080638]; CEP162 (IntAct/BioGRID) [PMID 26638075]; CEP290 (IntAct) [PMID 18772192, 25552655]; CUL3 (IntAct/BioGRID) [PMID 21145461].
BBS4 interacts with DCTN1 (IntAct/BioGRID) [PMID 15107855, 18000879]; EEF1A1 (IntAct/BioGRID) [PMID 18000879]; EIF3A (IntAct/BioGRID) [PMID 18000879]; EPAS1 (IntAct/BioGRID) [PMID 18000879]; EXOC7 (IntAct/BioGRID) [PMID 18000879]; FHOD1 (IntAct/BioGRID) [PMID 18000879]; FLOT1 (IntAct) [PMID 18000879]; HSCB (IntAct/BioGRID) [PMID 18000879]; IQCB1 (IntAct) [PMID 25552655]; KIF7 (IntAct/BioGRID) [PMID 26496610]; KRT18 (IntAct/BioGRID) [PMID 18000879]; LZTFL1 (IntAct/BioGRID) [PMID 26186194, 28514442, 33961781]; MKKS (DIP) [PMID 20080638]; MYOG (IntAct/BioGRID) [PMID 25416956]; NME3 (IntAct/BioGRID) [PMID 28514442, 33961781]; NPM1 (BioGRID) [PMID 32296183]; OAS1 (IntAct/BioGRID) [PMID 32296183]; OFD1 (IntAct/BioGRID) [PMID 26496610]; P4HB (IntAct) [PMID 32814053]; PAX2 (IntAct/BioGRID) [PMID 18000879]; PCM1 (IntAct/BioGRID/HPRD) [PMID 15107855, 17574030, 18000879, 18772192, 19081074, 22500027]; PLP1 (IntAct) [PMID 32814053]; PML (BioGRID) [PMID 32296183]; PRKN (BioGRID) [PMID 35256949]; RAB3IP (IntAct) [PMID 17574030].
BBS4 interacts with RARA (IntAct/BioGRID) [PMID 32296183]; RARG (IntAct/BioGRID) [PMID 32296183]; RB1CC1 (BioGRID) [PMID 34226595]; RCE1 (IntAct/BioGRID) [PMID 27173435]; REL (IntAct/BioGRID) [PMID 26871637]; RET (BioGRID) [PMID 15107855, 18000879]; SPIRE1 (IntAct/BioGRID) [PMID 32296183]; TCP1 (DIP) [PMID 20080638]; TMEM184B (IntAct/BioGRID) [PMID 27173435]; TRAFD1 (IntAct/BioGRID) [PMID 27173435]; TTC8 (IntAct/DIP/BioGRID) [PMID 17574030, 19081074, 20080638, 22139371, 22500027, 27173435]; ZIC1 (IntAct/BioGRID) [PMID 32296183].
BBS4 is in a complex with BBIP1 (IntAct/CORUM) [PMID 14681455, 17574030, 19081074, 19549489, 20080638, 22500027 and 2 more]; BBS1 (IntAct/CORUM) [PMID 14681455, 17574030, 19081074, 19549489, 20080638, 22500027 and 3 more]; BBS2 (IntAct/CORUM) [PMID 14681455, 17574030, 19081074, 19549489, 20080638, 22500027 and 2 more]; BBS5 (IntAct/CORUM) [PMID 14681455, 17574030, 19081074, 19549489, 20080638, 22500027 and 3 more]; BBS7 (IntAct/CORUM) [PMID 14681455, 17574030, 19081074, 19549489, 20080638, 22500027 and 2 more]; BBS9 (IntAct/CORUM) [PMID 14681455, 17574030, 19081074, 19549489, 20080638, 22500027 and 2 more]; CEP131 (CORUM) [PMID 24550735]; PCM1 (CORUM) [PMID 24550735]; PKD1 (CORUM) [PMID 24939912]; TTC8 (IntAct/CORUM) [PMID 14681455, 17574030, 19081074, 19549489, 20080638, 22500027 and 3 more].